# plasma membrane (part 5 of 7)

Organism: Mus musculus
Source: Gene Ontology annotations
Aspect: cellular component
Further genes annotated only to more specific terms: 619
Evidence codes: EXP inferred from experiment; IBA biological aspect of ancestor; IC inferred by curator; IDA direct assay; IEA electronic annotation; IGI genetic interaction; IMP mutant phenotype; IPI physical interaction; ISA sequence alignment; ISM sequence model; ISO sequence orthology; ISS sequence or structural similarity; NAS non-traceable author statement; TAS traceable author statement

The membrane surrounding a cell that separates the cell from its external environment. It consists of a phospholipid bilayer and associated proteins.

Genes annotated directly, continued:
- Slc16a1: is active in, IDA PMID:15037112; IDA PMID:29026134; IDA PMID:31837519; IBA | located in, IDA PMID:21792931; IDA (part of adipocyte) PMID:29026134; ISS; IEA; 1 more
- Slc16a10: is active in, IBA | located in, EXP PMID:16245314; IEA; ISO
- Slc16a2: is active in, IBA | located in, EXP PMID:18687783; ISS; IEA; ISO
- Slc16a3 (solute carrier family 16 (monocarboxylic acid transporters), member 3): is active in, IDA PMID:18385447; IDA PMID:31837519; IBA | located in, ISS; IEA; ISO
- Slc17a5: located in, IDA (part of neuron) PMID:15006695; IEA; ISO
- Slc19a1: is active in, IBA | located in, EXP PMID:10787414; IEA; ISO
- Slc19a2: is active in, IDA PMID:22194418; IBA | located in, IDA PMID:11481326; EXP PMID:11592824; IC PMID:19879271; IEA; 1 more
- Slc19a3: is active in, IDA PMID:22194418; IBA | located in, IC PMID:19879271; IEA
- Slc1a1: is active in, IDA PMID:15471567; TAS PMID:16600856; IDA PMID:17715130; IPI with Arl6ip5 PMID:18799673; 3 more | located in, EXP PMID:12119102; IDA PMID:15009636; EXP PMID:18684713; IDA PMID:19364521; 5 more
- Slc1a2: is active in, TAS PMID:16600856; IBA | located in, IDA PMID:19364521; IDA PMID:24307171; EXP PMID:7557442; IC PMID:7698742; 4 more
- Slc1a3: is active in, TAS PMID:16600856; IBA | located in, IDA (part of Bergmann glial cell) PMID:14723703; IDA PMID:28032905; EXP PMID:7903437; IEA; 1 more
- Slc1a5 (solute carrier family 1 (neutral amino acid transporter), member 5): is active in, IDA PMID:14622120; IBA | located in, EXP PMID:7702599; EXP PMID:8662767; ISS; IEA; 1 more
- Slc1a6: is active in, IBA | located in, EXP PMID:9379843; ISS; IEA; ISO
- Slc1a7: is active in, TAS PMID:16600856; IBA | located in, IDA PMID:24307171; IEA
- Slc20a1: is active in, IBA | located in, IDA (part of osteoclast) PMID:12606316; ISS; IEA; ISO
- Slc22a1: is active in, IBA | located in, ISO; IEA; ISO PMID:12176030
- Slc22a13: is active in, IDA PMID:35144162; IBA | located in, ISO
- Slc22a17: is active in, IBA | located in, TAS; ISO; ISS; IEA
- Slc22a2: is active in, IBA | located in, IEA; ISO; ISO PMID:12176030
- Slc22a27: is active in, IBA | located in, EXP PMID:20332632; IEA
- Slc22a3: is active in, IBA | located in, IDA PMID:15817714; IDA PMID:20858707; IDA PMID:27659446; TAS PMID:9933568; 2 more
- Slc22a5: is active in, IMP PMID:8670273; IBA | located in, ISS; IEA; ISO
- Slc22a6: is active in, IBA | located in, IDA PMID:14749323; IEA; ISO; ISS PMID:9045672
- Slc22a7: is active in, IBA | located in, TAS PMID:10751225; ISS; IEA; ISO
- Slc23a1 (solute carrier family 23 (nucleobase transporters), member 1): located in, IDA PMID:36749388; ISS; IEA; ISO
- Slc24a3: is active in, IBA | located in, TAS PMID:11294880; ISS; IEA; ISO
- Slc24a4: is active in, IBA | located in, IC PMID:12379639; EXP PMID:24621671; IDA (part of ameloblast) PMID:26247047; IDA (part of lens fiber cell; part of lens cortex) PMID:29128492; 2 more
- Slc26a1: is active in, IDA PMID:20160351; IBA | located in, IDA PMID:27210743; IEA
- Slc26a11: is active in, IBA | located in, IDA PMID:23733100; ISS; IEA; ISO
- Slc26a2: is active in, IMP PMID:15703192; IBA | located in, ISS; IEA; ISO
- Slc26a3 (solute carrier family 26, member 3): is active in, IBA | located in, ISS; IEA; ISO; ISS PMID:10428871
- Slc26a4: is active in, IBA | located in, EXP PMID:11459928; IEA; ISO
- Slc26a5: is active in, IBA | located in, IDA (part of cochlear outer hair cell) PMID:24303013; TAS
- Slc26a6: is active in, IBA | located in, IDA PMID:11459928; EXP PMID:17151144; EXP PMID:21976599; EXP PMID:23933580; 5 more
- Slc26a9: is active in, IBA; ISO | located in, EXP PMID:31339488; IEA; ISO
- Slc27a1: is active in, IBA | located in, EXP PMID:10471110; EXP PMID:11470793; EXP PMID:11970897; TAS PMID:15464426; 7 more
- Slc27a2: is active in, IBA | located in, IDA PMID:20530735; IEA
- Slc27a4 (solute carrier family 27 (fatty acid transporter), member 4): is active in, IBA | located in, TAS PMID:15464426; IDA PMID:15496455
- Slc28a2: is active in, IBA | located in, ISO; ISS PMID:10721696
- Slc28a3: is active in, IBA | located in, ISS; IEA; ISO; ISS PMID:11032837
- Slc29a1: is active in, IMP PMID:28069792; IMP PMID:28746349; IBA | located in, IEA; ISO
- Slc29a2: is active in, IGI with Slc29a1 PMID:28069792; IBA | located in, ISS; IEA; ISO
- Slc29a4: is active in, IBA | located in, ISS; IEA; ISO | part of, IEA
- Slc2a1: is active in, IDA PMID:36423686; IBA; ISO | located in, IDA PMID:10394363; IDA (part of oocyte) PMID:11259273; EXP PMID:17320047; IDA PMID:18511518; 6 more
- Slc2a10: is active in, IEA; ISO | located in, TAS PMID:11592815
- Slc2a12: located in, EXP PMID:23041416; IEA; ISO
- Slc2a2: is active in, IBA | located in, IDA PMID:12921743; IDA (part of type B pancreatic cell; part of pancreas) PMID:14702043; IDA PMID:14736883; IDA PMID:18511518; 4 more
- Slc2a3: is active in, IBA; ISO | located in, EXP PMID:1730609; IDA PMID:18668520; EXP PMID:35810171; TAS; 3 more
- Slc2a4: is active in, IBA; ISO | located in, IDA PMID:10394363; IDA PMID:10444069; IDA PMID:12297296; IDA PMID:12490950; 16 more
- Slc2a5: is active in, IBA | located in, EXP PMID:12031501; EXP PMID:19091748; ISS; IEA; 1 more
- Slc2a8: located in, IDA PMID:10821868; EXP PMID:10860996; IEA; ISO
- Slc2a9: is active in, IBA | located in, IDA PMID:14657010; IDA (part of 1-cell stage embryo) PMID:14657010; IDA (part of 2-cell stage embryo) PMID:14657010; IEA; 1 more
- Slc30a1: located in, IDA PMID:17101726; ISS; IEA; ISO; 1 more
- Slc31a1: is active in, IBA | located in, IDA (part of intercalated disc) PMID:28973536; IDA PMID:31002737; IEA; ISO
- Slc32a1: located in, IC PMID:9395291
- Slc33a2 (solute carrier family 33 member 2): located in, IDA PMID:27981419; IEA
- Slc34a1: located in, IDA PMID:17574207; ISS; IEA; ISO
- Slc36a1: located in, EXP PMID:11959859; IEA; ISO
- Slc36a2: located in, IDA PMID:11959859; IDA PMID:14600155; IEA; ISO
- Slc38a1: is active in, IDA PMID:11325958; IBA | located in, IDA PMID:11325958; EXP PMID:27655909; IEA; ISO
- Slc38a2: is active in, IBA | located in, IDA PMID:17003038; IDA PMID:17050538; IEA; ISO
- Slc38a3: is active in, IBA | located in, IDA PMID:10716701; EXP PMID:18689705; EXP PMID:30017230; EXP PMID:32046769; 2 more
- Slc38a4: is active in, IBA | located in, EXP PMID:12537539; EXP PMID:23451088; IEA; ISO
- Slc38a5: is active in, IBA | located in, EXP PMID:18689705; ISS; IEA; ISO
- Slc38a6: is active in, IBA | located in, IDA PMID:24752331; IEA
- Slc39a10: is active in, IBA | located in, EXP PMID:21738690; IDA (part of B cell) PMID:25074919; IEA; ISO
- Slc39a11: is active in, IBA | located in, IDA PMID:24089422; IEA
- Slc39a12: is active in, IBA | located in, IDA PMID:23716681; IEA
- Slc39a14: is active in, IBA | located in, EXP PMID:15794747; EXP PMID:15863613; IDA PMID:16950869; EXP PMID:19179618; 4 more
- Slc39a2 (solute carrier family 39 (zinc transporter), member 2): is active in, IBA | located in, IDA PMID:24936057; ISS; IEA; ISO
- Slc39a3: is active in, IBA | located in, IMP PMID:15634741; IEA
- Slc39a4: is active in, IBA | located in, IDA PMID:14612438; EXP PMID:14709598; EXP PMID:18020946; EXP PMID:30593504; 2 more
- Slc39a6: is active in, IBA | located in, EXP PMID:25143461; ISS; IEA; ISO
- Slc39a8 (solute carrier family 39 (metal ion transporter), member 8): is active in, IBA | located in, IDA PMID:15722412; IDA PMID:18037372; IDA PMID:27166256; IEA; 1 more
- Slc3a1: located in, EXP PMID:12167606; IEA; ISO
- Slc3a2: located in, IDA PMID:9915839; ISS; IEA; ISO
- Slc40a1: located in, IDA (part of macrophage) PMID:16081696; IDA (part of erythroblast) PMID:21700773; ISS; IEA; 1 more
- Slc43a1: is active in, IBA | located in, IDA PMID:17322374; IEA
- Slc43a2: is active in, IBA | located in, IDA PMID:15659399; IEA; ISO
- Slc44a1: is active in, IBA | located in, EXP PMID:19357133; ISS; IEA; ISO
- Slc45a4: is active in, ISO | located in, ISS; IEA
- Slc46a1: is active in, IDA PMID:17962486; IBA; ISO | located in, ISS; IEA; ISO
- Slc47a1: located in, EXP PMID:16330770; IDA PMID:16641166; IEA; ISO
- Slc47a2: located in, IDA PMID:17715386; IEA; ISO
- Slc4a1: is active in, IBA | located in, IDA PMID:23878365; EXP PMID:2713407; IDA (part of erythrocyte) PMID:34354145; ISS; 2 more
- Slc4a10: is active in, IBA | located in, IDA PMID:23500099; ISA PMID:10993873
- Slc4a3: is active in, IBA | located in, IDA PMID:2686841; IEA; ISO
- Slc4a4: is active in, IBA; ISO | located in, EXP PMID:21317537; TAS PMID:9651366; IEA; ISO
- Slc4a7: is active in, IBA | located in, IDA PMID:16439691; IDA PMID:23500099; IEA; ISO
- Slc4a8: is active in, IBA | located in, IDA (part of granule cell) PMID:18359573; IDA (part of Purkinje cell) PMID:18359573; EXP PMID:21593314; IDA PMID:23500099; 2 more
- Slc51a (solute carrier family 51, alpha subunit): is active in, IBA | located in, IDA PMID:17650074; IDA PMID:22535958; IEA; ISO PMID:12719432
- Slc51b: located in, IDA PMID:17650074; IDA PMID:22535958; IEA; ISO PMID:12719432
- Slc52a2: is active in, IDA PMID:26791833; IBA | located in, IEA; ISS; ISO
- Slc52a3: is active in, IMP PMID:26660539; IBA | located in, IEA; ISS; ISO
- Slc5a11: is active in, IBA | located in, ISS; ISO
- Slc5a5: is active in, IBA; ISO | located in, IDA PMID:18372236; IEA; ISO
- Slc5a6: is active in, IMP PMID:23104561; IBA; ISO PMID:21183659 | located in, ISS; IEA; ISO
- Slc5a7: is active in, IBA | located in, IDA PMID:17196556; ISO; IEA
- Slc67a1: located in, ISS PMID:10751225
- Slc6a1: is active in, IDA PMID:12451126; IBA; IEA; ISO | located in, IDA (part of amacrine cell; part of retina) PMID:17724084; IEA; ISS; ISO
- Slc6a12: is active in, IBA | located in, IDA (part of hepatocyte) PMID:22071246; IEA
- Slc6a13: is active in, IBA | located in, IDA (part of hepatocyte) PMID:22896705; IEA; ISO
- Slc6a14: is active in, IBA | located in, ISO; ISS PMID:10446133
- Slc6a18 (solute carrier family 6 (neurotransmitter transporter), member 18): is active in, IBA | located in, EXP PMID:20377526; IDA PMID:26240152; IDA PMID:9932288; IEA
- Slc6a19: is active in, IBA | located in, EXP PMID:18424768; IEA; ISO; ISS PMID:15044460
- Slc6a20b: is active in, IBA | located in, IDA PMID:9932288; IEA
- Slc6a3: is active in, IBA | located in, EXP PMID:12606774; IEA; ISO
- Slc6a6: is active in, IBA; ISO | located in, IC PMID:1465453; IEA; ISO
- Slc6a9: is active in, IBA | located in, IDA (part of amacrine cell; part of retina) PMID:17724084; IEA; ISS; ISO
- Slc75a1: is active in, IBA | located in, EXP PMID:22820041; IEA
- Slc7a1: is active in, IBA; ISO | located in, IDA PMID:25683716; IDA PMID:28973536; IEA; ISO
- Slc7a10: is active in, IBA | located in, NAS PMID:10734121; IDA PMID:33707431; EXP PMID:34749773; IEA
- Slc7a11 (solute carrier family 7 (cationic amino acid transporter, y+ system), member 11): is active in, IBA; ISO | located in, IDA (part of CNS neuron (sensu Vertebrata); part of cerebral cortex) PMID:16399997; ISS; IEA; ISO
- Slc7a12 (solute carrier family 7 (cationic amino acid transporter, y+ system), member 12): is active in, IBA | located in, IDA PMID:11591708; IEA
- Slc7a2: is active in, IBA | located in, EXP PMID:8195186; EXP PMID:8385111; IEA; ISO
- Slc7a3: is active in, IBA | located in, IEA; ISO; ISS PMID:9334265
- Slc7a5: is active in, IMP PMID:25450809; IBA | located in, IDA PMID:9915839; ISS; IEA; ISO
- Slc7a8: is active in, IBA | located in, EXP PMID:28108384; EXP PMID:29355479; EXP PMID:31231240; IEA; 2 more
- Slc8a1: is active in, IBA | located in, IDA (part of cardiac muscle cell; part of heart) PMID:12767889; IDA (part of heart) PMID:21302256; EXP PMID:8659820; ISS; 2 more
- Slc8a2 (solute carrier family 8 (sodium/calcium exchanger), member 2): is active in, IBA | located in, IMP PMID:12818181; IEA; ISO
- Slc8a3: located in, EXP PMID:14722618; IDA PMID:24101730; EXP PMID:24616101; IC PMID:8798769; 2 more
- Slc8b1: located in, IDA PMID:14625281; IEA
- Slc9a3: is active in, IBA | located in, IDA PMID:16141316; ISS; IEA; ISO
- Slc9a6 (solute carrier family 9 (sodium/hydrogen exchanger), member 6): is active in, IBA | located in, IDA PMID:17005858; IDA PMID:23303939; IEA; ISO
- Slc9a9: is active in, IBA | located in, IDA PMID:17005858; IEA
- Slc9b2: located in, EXP PMID:18508966; IDA PMID:20441802; IEA; ISO
- Slco1a1: located in, IDA PMID:12951053; ISO
- Slco1a5: located in, ISS; IEA; ISO; ISO PMID:11093941
- Slco1b2: is active in, ISO PMID:19419973 | located in, IEA; ISO; ISS PMID:10833452
- Slco2a1: located in, IC PMID:10484490; ISS; IEA
- Slco2b1: is active in, IDA PMID:35714613 | located in, ISS; IEA; ISO
- Smad3: located in, IDA PMID:12543979
- Smim43: located in, IDA PMID:35810171; IEA
- Smo: is active in, IBA | located in, EXP PMID:16136078; IDA PMID:21931618; IDA PMID:33886552; IDA PMID:35353806; 3 more
- Smpd2: is active in, ISO PMID:20080539 | located in, IEA | part of, IDA PMID:9520418
- Smpd3: located in, EXP PMID:17272284; IDA PMID:21550973; IDA PMID:25287744; IEA; 1 more
- Smpdl3b: located in, IDA PMID:26095358; IEA
- Smurf1: is active in, ISO | located in, IEA
- Snap23: is active in, IBA; ISO | located in, IDA PMID:18505797; TAS; IEA; ISO
- Snap25: is active in, IBA | located in, EXP PMID:10413679; TAS PMID:12145198; EXP PMID:9349529; TAS; 2 more
- Snca: located in, IDA (part of erythrocyte) PMID:17475220; IDA PMID:25246573; ISO
- Snu13: located in, ISS PMID:9114055
- Snx9 (sorting nexin 9): is active in, IBA | located in, IDA PMID:12917015; IEA; ISO
- Socs7: located in, EXP PMID:15242778; IEA
- Sorbs2: is active in, IBA | located in, IDA PMID:21689717
- Sorcs2: located in, EXP PMID:22155786; EXP PMID:24908487; EXP PMID:27457814; IDA PMID:30840898; 2 more
- Sorcs3: located in, EXP PMID:24069373; ISS; IEA; ISO
- Sorl1 (sortilin-related receptor, LDLR class A repeats-containing): is active in, ISS; ISO | located in, ISS; IEA; ISO
- Sort1 (sortilin 1): located in, IDA (part of adipocyte) PMID:15992544; ISS; IEA; ISO
- Spam1: located in, IDA PMID:16330764; IEA
- Sphk2: located in, EXP PMID:16118219; IEA
- Spint1: is active in, IBA | located in, IDA (part of placental villous trophoblast) PMID:25758223; ISS; IEA; ISO
- Spire1: located in, EXP PMID:21620703; EXP PMID:21983562; IEA; ISO
- Spire2: located in, EXP PMID:21983562; IEA
- Spn: located in, IDA (part of T cell) PMID:11728336; IDA (part of T cell) PMID:11937524
- Sppl2b: located in, EXP PMID:21896273; ISO; ISS; IEA
- Spred1: is active in, IBA | located in, EXP PMID:11493923; ISS; IEA; ISO
- Spred2: is active in, IBA | located in, EXP PMID:11493923; IDA PMID:12646235; IEA; ISO
- Spred3: is active in, IBA | located in, IDA PMID:12646235; EXP PMID:24705354; IEA
- Sprn: located in, IDA PMID:23360978; IEA
- Sptb: is active in, IBA | located in, IDA PMID:14627610; IEA
- Sptbn1: is active in, IBA | located in, IDA PMID:12543979; EXP PMID:9927192; ISS; IEA; 1 more
- Sptbn2: located in, IEA; ISO PMID:23704327
- Sptbn4: is active in, IBA | located in, IDA PMID:11807096; IEA
- Src: is active in, IDA (part of luminal epithelial cell of mammary gland) PMID:25043309; IBA | located in, IDA PMID:12615910; IDA PMID:21525037; TAS; IEA; 1 more
- Srgap2: located in, IDA PMID:19737524; IEA; ISO
- Sri: located in, IDA (part of astrocyte) PMID:14644162
- Sspn: located in, IDA (part of smooth muscle cell; part of coronary artery) PMID:10481911; IDA (part of cardiac muscle cell) PMID:10481911; IEA
- Sstr1: is active in, IBA | located in, IDA PMID:9166719; IEA
- Sstr2: is active in, IBA | located in, IDA PMID:9166719; IEA
- Sstr3: is active in, IBA | located in, IDA PMID:23029470; IEA
- Sstr5: is active in, IBA | located in, IDA PMID:21820437; IEA; ISO
- St14: is active in, IBA | located in, TAS PMID:10199918; TAS
- Stac (src homology three (SH3) and cysteine rich domain): located in, EXP PMID:29467163; IEA
- Stac2 (SH3 and cysteine rich domain 2): located in, EXP PMID:25548159; IEA
- Stap2: located in, IDA PMID:12540842; TAS; IEA
- Stat3: located in, IDA (part of mural trophectoderm) PMID:12826573
- Steap1: is active in, IBA | located in, IDA PMID:16609065; IEA; ISO
- Steap2: is active in, IBA | located in, IDA PMID:16609065; ISS; IEA; ISO
- Steap3: is active in, IBA | located in, IDA PMID:16227996; IDA PMID:18955558
- Steap4: is active in, IBA | located in, IDA PMID:11443137; TAS PMID:14988015; IDA PMID:16609065; IEA; 1 more
- Stim1: is active in, IDA PMID:18452988; IBA; ISO PMID:18644792 | located in, ISS; IEA; ISO
- Sting1: located in, EXP PMID:18559423; IEA
- Stom: is active in, IBA | located in, IDA PMID:22850675; IEA; ISS; ISO
- Stoml1: is active in, IBA | located in, IDA PMID:24247984; IEA
- Stoml2: located in, IDA PMID:22623988; IEA; ISO
- Stoml3 (stomatin (Epb7.2)-like 3): is active in, IBA | located in, EXP PMID:24662763; IEA; ISO
- Stra6 (stimulated by retinoic acid gene 6): is active in, IBA | located in, IDA PMID:23105095; EXP PMID:9203140; ISS; IEA; 1 more
- Stra6l: is active in, IBA | located in, IDA PMID:23105095; IEA
- Stx11: is active in, IDA PMID:30811271; IDA PMID:38198890; IBA; ISO | located in, IEA
- Stx19: is active in, IBA | located in, EXP PMID:16420529; IEA
- Stx1a: is active in, IBA | located in, IDA PMID:10468580; TAS PMID:12145198; IDA (part of cerebral cortex neuron; part of axon) PMID:23821748; TAS; 3 more
- Stx1b: is active in, IBA | located in, IMP (part of hippocampal neuron; part of layer of hippocampus; part of cerebellum) PMID:24133272
- Stx4a: is active in, IPI with Stxbp3 PMID:18535671; IBA | located in, IDA PMID:12832401; IDA (part of pancreatic acinar cell; part of pancreatic acinus) PMID:18535671; IDA PMID:21828338; IDA PMID:30516436; 3 more
- Stxbp1 (syntaxin binding protein 1): is active in, IBA | located in, IDA (part of cerebral cortex neuron; part of axon) PMID:23821748; TAS; ISO
- Stxbp2: is active in, IPI with PR:Q00262 PMID:18535671; IBA | located in, IDA (part of pancreatic acinar cell; part of pancreatic acinus) PMID:18535671; IEA; ISO
- Stxbp3: is active in, IPI with Stx4a PMID:18535671; IBA | located in, IDA PMID:12297296; IDA PMID:12832401; IDA (part of pancreatic acinar cell; part of pancreatic acinus) PMID:18535671; TAS; 2 more
- Stxbp5l: is active in, IBA | located in, IDA PMID:21330375; IEA
- Sulf1: located in, IDA (part of podocyte) PMID:21719793
- Sulf2: located in, IDA (part of podocyte) PMID:21719793
- Syn2: is active in, IPI with Stxbp2 PMID:18535671 | located in, IDA (part of pancreatic acinar cell; part of pancreatic acinus) PMID:18535671
- Syndig1: located in, IDA PMID:20152115; IEA; ISO
- Syt1: is active in, IBA | located in, TAS PMID:15466855; ISO; IEA
- Syt11: is active in, IBA | located in, IDA PMID:11171101
- Syt13: is active in, IBA | located in, IDA PMID:11171101
- Syt2: is active in, IBA | located in, IDA PMID:15350218
- Syt4: is active in, IBA | located in, IDA (part of layer of neocortex) PMID:12135783
- Syt6: is active in, IBA | located in, EXP PMID:10531344; IEA
- Sytl1: is active in, IBA | located in, IDA PMID:11243866; IDA PMID:18266782; IEA; ISO
- Sytl2: is active in, IBA | located in, IDA PMID:11243866; IDA PMID:17182843; IDA PMID:18266782; IDA (part of kidney epithelial cell) PMID:24284068; 2 more
- Sytl3: is active in, IBA | located in, IDA PMID:11243866
- Sytl4: is active in, IBA | located in, IDA PMID:11243866
- Taar1: is active in, IDA PMID:37225986; IBA | located in, IEA
- Taar6: is active in, ISS; IBA; ISO | located in, ISS; IEA
- Taar8b: is active in, IDA PMID:25391046; IBA; ISO | located in, IEA
- Taar9: is active in, IDA PMID:37225986; IBA | located in, IEA
- Tacstd2: is active in, IBA | located in, IDA PMID:9462726; IEA; ISO
- Tamalin: is active in, IBA | located in, IDA PMID:10828067; ISS; IEA; ISO; 1 more
- Tapbp: located in, TAS PMID:10981964
- Tarm1: is active in, IBA | located in, IDA PMID:26311901; IEA; ISO
- Tas1r3: is active in, IBA | located in, TAS PMID:11555487; IEA; ISO
- Tas2r138: located in, ISO | part of, IEA
- Tcaf1: is active in, IBA | located in, ISS; IEA; ISO; ISO PMID:25559186
- Tcaf2: is active in, IBA | located in, ISS; IEA; ISO; ISO PMID:25559186
- Tcam1: is active in, IBA | located in, IEA; ISO PMID:11195349
- Tcirg1: located in, IDA PMID:10722719; IDA PMID:12672822
- Tek: is active in, IBA; ISO | located in, TAS; IEA; ISO
- Tenm1: is active in, IBA | located in, IDA PMID:10225957; IDA PMID:23026563; ISS; IEA
- Tenm2: is active in, IBA | located in, ISS; IEA; ISO; ISS PMID:10625539
- Tenm3: is active in, IBA | located in, IDA PMID:29414938; IEA; ISS PMID:10625539
- Tenm4: is active in, IBA | located in, IDA PMID:9649432; ISS; IEA; ISO
- Tert: located in, IDA (part of myoblast) PMID:24970747
- Tex101: located in, EXP PMID:11207211; EXP PMID:16388701; EXP PMID:16678124; IDA PMID:16822331; 6 more
- Tex38 (testis expressed 38): is active in, IBA | located in, IDA PMID:40030029; IEA
- Tfrc: is active in, ISO | located in, IDA PMID:10444069; IDA PMID:14562105; IDA PMID:16227996; IDA (part of erythroblast) PMID:21700773; 4 more
- Tgfbr1: is active in, IBA; ISO | located in, NAS PMID:18243111; NAS PMID:20207738; ISS; IEA; 1 more
- Tgfbr2 (transforming growth factor, beta receptor II): is active in, IBA; ISO | located in, NAS PMID:18243111; NAS PMID:20207738; ISS; IEA; 1 more
- Tgfbr3: is active in, IBA | located in, TAS PMID:20299672; ISS; IEA; ISO
- Tgfbr3l: is active in, IBA | located in, EXP PMID:34910520; IEA; ISO
- Tgm2: located in, ISS; IEA; ISO | part of, IEA
- Thbd: is active in, IEA; ISO | located in, TAS PMID:10550314; IEA
- Thsd7a: is active in, IBA | located in, IDA PMID:27214550; IEA; ISO
- Tiam1: is active in, IBA | located in, IDA PMID:12525493; IDA PMID:22750946; IEA; ISO
- Ticam2: located in, IDA PMID:18297073; IEA; ISO
- Tie1: is active in, IBA | located in, IDA (part of endothelial cell; part of lung) PMID:17717145; IEA; ISO
- Timd2: located in, EXP PMID:21886823; IEA; ISO
- Tjap1: located in, IDA PMID:22841714; IEA
- Tjp1: is active in, IBA | located in, IDA PMID:12060405; IDA (part of epithelial cell; part of lower jaw incisor) PMID:12507281; IDA (part of lower jaw incisor) PMID:12507281; IDA (part of lower jaw molar) PMID:12507281; 13 more
- Tjp2: is active in, IBA | located in, IDA PMID:12060405; IDA PMID:12507281; IDA (part of embryo) PMID:18423437; IDA (part of compacted morula) PMID:18423437; 2 more
- Tjp3: is active in, IBA | located in, EXP PMID:21411630; IEA; ISO
- Tlr1: is active in, IBA | located in, EXP PMID:11095740; EXP PMID:17998391; IEA; ISO
- Tlr2: is active in, IBA; ISO | located in, EXP PMID:11095740; IDA PMID:12719478; IEA; ISO
- Tlr3: is active in, IDA (part of keratinocyte) PMID:27830702; IBA; IEA; ISO | located in, IEA
- Tlr4: is active in, IBA; ISO | located in, EXP PMID:20133493; IDA PMID:25549946; IDA (part of microglial cell; part of cellular response to lipopolysaccharide) PMID:28096568; EXP PMID:28098138; 3 more
- Tlr6: is active in, IBA; IEA; ISO | located in, EXP PMID:11095740; IEA; ISO
- Tlr9: is active in, IBA | located in, IDA PMID:16415873; IEA; ISO; ISS PMID:11130078
- Tm2d1: is active in, IBA | located in, IDA PMID:11278849
- Tm9sf5: located in, IDA (part of oocyte) PMID:34635817
- Tmc1: is active in, IBA | located in, EXP PMID:25114259; EXP PMID:28534737; TAS; IEA
- Tmc2: is active in, IBA | located in, TAS; IEA; ISS
- Tmeff1: is active in, ISS; IBA; ISO | located in, EXP PMID:39048823; ISS; IEA; ISO
- Tmem100: is active in, IBA | located in, IDA PMID:23485812; IDA PMID:25640077; IEA; ISO
- Tmem106a (transmembrane protein 106A): located in, IDA PMID:26215746; IEA
- Tmem119: is active in, IBA | located in, IDA PMID:20025746; IEA; ISO
- Tmem120a (transmembrane protein 120A): located in, IDA PMID:32084332; EXP PMID:39147733; IEA; ISO
- Tmem126a: located in, IDA PMID:25549946
- Tmem132a: located in, IDA PMID:33324648
- Tmem150c: is active in, IBA | located in, IDA PMID:27321926; ISS; IEA; ISO
- Tmem163: is active in, EXP PMID:25130899; IEA | located in, ISS; IEA
- Tmem204: is active in, IBA | located in, IDA (part of endothelial cell; part of lymphatic system) PMID:20439428; IEA
- Tmem266: is active in, IBA | located in, EXP PMID:35574701; IEA; ISS; ISO
- Tmem43: is active in, ISO; IEA | located in, ISS; IEA; ISO
- Tmem45a: located in, ISS PMID:1980600
- Tmem63a: is active in, IBA | located in, IDA PMID:27045885; IDA PMID:30382938; IDA PMID:37543036; ISS; 2 more
- Tmem63b: is active in, IDA PMID:39424995; IDA PMID:36496074; IBA; ISO | located in, IDA PMID:27045885; EXP PMID:31243992; IDA PMID:32375046; EXP PMID:36496074; 3 more
- Tmem63c: is active in, IBA | located in, IDA PMID:27045885; EXP PMID:37945568; IEA; ISO
- Tmem65: located in, IDA PMID:26403541; IEA; ISO
- Tmem74: located in, IDA PMID:30886335
- Tmem98: is active in, ISS PMID:31961879 | located in, ISS; IEA; ISO
- Tmprss11c: is active in, IBA | located in, IDA PMID:18215125; IEA
- Tmprss11e (transmembrane protease, serine 11e): is active in, IBA | located in, IDA PMID:15328353; IEA
- Tmprss6: is active in, IBA | located in, IDA PMID:12744720; IEA; ISO
- Tmprss7: is active in, IBA | located in, IDA PMID:15853774; IEA
- Tnf: located in, IDA (part of CNS neuron (sensu Vertebrata); part of cerebral cortex) PMID:15155767; TAS PMID:8879212; IEA; ISO
- Tnfaip8l3: located in, IDA PMID:25242044; IEA
- Tnfrsf10b: is active in, IBA; ISO | located in, ISO
- Tnfrsf12a: is active in, IBA | located in, IDA PMID:10551889; IEA
- Tnfrsf13b: located in, IDA PMID:10920230; IEA
- Tnfrsf14: is active in, ISO | located in, EXP PMID:15568026; TAS; IEA; ISO
- Tnfrsf1a: is active in, IDA PMID:1647956; ISO PMID:12391233 | located in, TAS PMID:9551933; IEA; ISO
- Tnfrsf1b: is active in, EXP PMID:10747083; IBA | located in, ISO
- Tnfrsf21 (tumor necrosis factor receptor superfamily, member 21): is active in, IBA | located in, IDA PMID:12515813; IEA; ISO
- Tnfrsf25: is active in, IBA | located in, IEA; ISO PMID:11911831
- Tnfrsf4: located in, IDA PMID:10586044
- Tnfrsf8: located in, EXP PMID:8543792; IEA; ISO
- Tnfsf14: located in, TAS PMID:10687308; TAS; IEA; ISO
- Tnfsf15: located in, ISO PMID:11911831
- Tnfsf9: is active in, IBA | located in, IDA PMID:25549946; IDA PMID:8405064
- Tnk2: is active in, IBA | located in, EXP PMID:16777958; IDA PMID:20333297; IEA; ISO
- Tpbg: is active in, IBA | located in, IMP PMID:20376365; IDA PMID:31891182; IEA
- Tpra1: is active in, IBA | located in, ISO PMID:18459117
- Trarg1: located in, IDA PMID:26240143; IDA PMID:26629404; EXP PMID:29787242; IEA
- Trat1: located in, IEA; ISO; ISO PMID:11390434
- Trem2: is active in, IBA; ISO | located in, EXP PMID:16715077; IMP PMID:24990881; IDA PMID:28855301; IMP PMID:29859094; 3 more
- Trem3: located in, EXP PMID:11754004; IEA
- Trhr (thyrotropin releasing hormone receptor): is active in, IBA | located in, EXP PMID:11181534; EXP PMID:2175902; IEA; ISO
- Trhr2: located in, IEA; ISA PMID:11181534
- Trpa1: is active in, IDA PMID:30990108; IBA | located in, EXP PMID:12654248; EXP PMID:15046718; EXP PMID:15483558; EXP PMID:15843607; 3 more
- Trpc1: is active in, IBA; ISO PMID:26494622 | located in, IEA; ISO
- Trpc2: is active in, IBA | located in, IDA PMID:14699131; IEA
- Trpc4: is active in, IBA | located in, IDA PMID:10998353; IDA PMID:14505576; IDA (part of mesangial cell) PMID:15044151; IEA; 1 more
- Trpc6: is active in, IBA | located in, IDA (part of podocyte) PMID:15924139; ISS; IEA; ISO; 2 more
- Trpm2: is active in, IBA | located in, IDA PMID:11804595; EXP PMID:19454650; IDA PMID:21753080; EXP PMID:22493272; 2 more
- Trpm4: is active in, IBA | located in, IDA PMID:12893253; IDA PMID:29211714; TAS; ISS; 2 more
- Trpm7: is active in, IBA | located in, IDA PMID:16407977; ISS; IEA; ISO
- Trpm8 (transient receptor potential cation channel, subfamily M, member 8): is active in, IBA | located in, EXP PMID:17015441; IEA; ISO; ISO PMID:25559186
- Trpv1: is active in, IBA | located in, IDA PMID:18455988; ISS; IEA; ISO
- Trpv2: is active in, IBA | located in, IDA PMID:10559903; IEA; ISO; ISO PMID:10201375
- Trpv4: is active in, IDA PMID:11094154; IBA | located in, IDA PMID:12538589; IDA PMID:14517216; EXP PMID:14691263; EXP PMID:16571723; 7 more
- Trpv6: is active in, IBA | located in, EXP PMID:12574114; EXP PMID:12601087; EXP PMID:12660155; EXP PMID:12765696; 4 more
- Tshr: is active in, IBA; ISO | located in, IDA PMID:7789342; ISS; IEA; ISO
- Tspan12: is active in, IBA | located in, IDA PMID:19837033; IEA
- Tspan13: located in, IDA PMID:23648579

Identifier: GO:0005886
Synonyms: cell membrane; cellular membrane; cytoplasmic membrane; plasmalemma
Parent terms: is a membrane; part of cell periphery
Child terms with annotated genes: cornified envelope (66); immunological synapse (53); phagocytic cup (35); external side of plasma membrane (490); cytoplasmic side of plasma membrane (183); lateral plasma membrane (82); extrinsic component of plasma membrane (131); leading edge membrane (212); cell trailing edge membrane (2); growth cone membrane (9); sarcolemma (186); cell body membrane (41); tetraspanin-enriched microdomain (10); sperm plasma membrane (24); plasma membrane region (1599); plasma membrane protein complex (658); apical plasma membrane urothelial plaque (4)
